GO term: negative regulation of interferon-beta production
Species: Sus scrofa
Database: Gene Ontology annotations
Description: Any process that stops, prevents, or reduces the frequency, rate, or extent of interferon-beta production.
Identifier: GO:0032688
Synonyms: down regulation of interferon-beta production; down-regulation of interferon-beta production; downregulation of interferon-beta production; negative regulation of IFN-beta production
Parent terms: is a negative regulation of type I interferon production; is a regulation of interferon-beta production
Regulates: negatively regulates interferon-beta production
Aspect: biological process
Evidence codes: IEA electronic annotation

Genes annotated directly: involved in, IEA (6):
- CACTIN (cactin, spliceosome C complex subunit)
- MORC3 (MORC family CW-type zinc finger 3)
- PPM1B (protein phosphatase, Mg2+/Mn2+ dependent 1B)
- REL (REL proto-oncogene, NF-kB subunit)
- RELB (RELB proto-oncogene, NF-kB subunit)
- TRAIP (TRAF interacting protein)
